# PBMC-L3-CD56-dim Natural Killer 3

Organism: Homo sapiens
Source: Enrichr library Azimuth 2023
Set type: marker genes of a cell type
Resource: https://azimuth.hubmapconsortium.org/

Genes (9):
CCL5 SYNE2 CMC1 IL2RB XCL2 KLRB1 KLRD1 TRDC KLRC1
